Organism: Xenopus tropicalis
Source: Gene Ontology annotations
Aspect: biological process
Evidence codes: IBA biological aspect of ancestor; IEA electronic annotation; ISS sequence or structural similarity

Genes annotated directly (2):
- letm1 (leucine zipper-EF-hand containing transmembrane protein 1): acts upstream of or within, ISS; IEA
- ghitm (growth hormone inducible transmembrane protein): involved in, IBA

GO term: calcium export from the mitochondrion
A process in which a calcium ion (Ca2+) is transported out of the mitochondrial matrix, and into the cytosol.
Identifier: GO:0099093
Synonyms: calcium ion transmembrane export from mitochondrion; mitochondrial calcium release
Parent terms: is a mitochondrial calcium ion transmembrane transport; is a release of sequestered calcium ion into cytosol
